GO term: AMPA selective glutamate receptor signaling pathway
Species: Rattus norvegicus
Database: Gene Ontology annotations
Description: The series of molecular signals initiated by glutamate binding to an AMPA-selective glutamate receptor on the surface of the target cell, followed by the movement of ions through a channel in the receptor complex, and ending with the regulation of a downstream cellular process, e.g. transcription.
Identifier: GO:0098990
Parent terms: is a ionotropic glutamate receptor signaling pathway
Aspect: biological process
Evidence codes: IDA direct assay; IMP mutant phenotype; ISO sequence orthology; ISS sequence or structural similarity

Genes annotated directly (6):
- Adrb2 (adrenoceptor beta 2): involved in, ISO
- Mef2c (myocyte enhancer factor 2C): acts upstream of negative effect, ISS (occurs in dentate gyrus of hippocampal formation); ISS; ISO
- Nlgn1 (neuroligin 1): involved in, IDA PMID:17582332
- Nrxn1 (neurexin 1): acts upstream of, ISO
- Plp1 (proteolipid protein 1): involved in, IMP PMID:16510724
- Shank1 (SH3 and multiple ankyrin repeat domains 1): acts upstream of positive effect, ISS; ISO
